interleukin-12 receptor binding
Macaca mulatta, Gene Ontology annotations

Binding to an interleukin-12 receptor.

Identifier: GO:0005143
Parent terms: is a cytokine receptor binding; is a growth factor receptor binding
Aspect: molecular function
Evidence codes: IBA biological aspect of ancestor; IEA electronic annotation

Genes annotated directly (5):
- JAK2 (Janus kinase 2): enables, IEA
- IL12B (interleukin 12B): enables, IBA
- IL12RB1 (interleukin 12 receptor subunit beta 1): contributes to, IEA
- IL23R (interleukin 23 receptor): contributes to, IEA
- IL12A (interleukin 12A): enables, IBA; IEA
